Gonadal calcification
Homo sapiens, Human Phenotype Ontology gene annotations

Deposition of calcium salts in gonadal tissue.

Identifier: HP:0008703
Parent terms: is a Abnormal internal genitalia; is a Ectopic calcification

Genes with this phenotype in their diseases (1):
- SLC34A2 (solute carrier family 34 member 2): Pulmonary alveolar microlithiasis (ORPHA:60025, very rare)
